Relations of Homo sapiens TYW3 in curated interaction databases, through Pathway Commons

TYW3 interacts with AGO4 (BioGRID) [PMID 33961781]; ALPK2 (BioGRID) [PMID 33961781]; BUB1B (IntAct/BioGRID) [PMID 28514442, 33961781]; CDKAL1 (IntAct/BioGRID) [PMID 28514442, 33961781]; DCAF5 (IntAct/BioGRID) [PMID 28514442, 33961781]; DDHD1 (BioGRID) [PMID 33961781]; DDIT4L (IntAct/BioGRID) [PMID 32296183]; EIF1AX (BioGRID) [PMID 33961781]; EPS8 (BioGRID) [PMID 33961781]; FAXC (BioGRID) [PMID 33961781]; FBLN1 (IntAct/BioGRID) [PMID 28514442, 33961781]; FTO (IntAct/BioGRID) [PMID 28514442, 33961781]; GBP1 (BioGRID) [PMID 33961781]; GCLC (IntAct/BioGRID) [PMID 28514442, 33961781]; HCFC2 (BioGRID) [PMID 33961781]; INTS12 (BioGRID) [PMID 33961781]; KCTD17 (IntAct/BioGRID) [PMID 28514442]; KIF2A (IntAct/BioGRID) [PMID 28514442, 33961781]; KIF2C (IntAct/BioGRID) [PMID 28514442, 33961781]; KIF3A (IntAct/BioGRID) [PMID 28514442, 33961781]; LDLR (IntAct/BioGRID) [PMID 28514442, 33961781]; LDLRAD1 (BioGRID) [PMID 33961781]; LGALS1 (IntAct/BioGRID) [PMID 28514442, 33961781]; LRP4 (IntAct/BioGRID) [PMID 28514442, 33961781]; LTN1 (BioGRID) [PMID 29540532].
TYW3 interacts with LYZL6 (BioGRID) [PMID 33961781]; MTRF1 (BioGRID) [PMID 33961781]; MTURN (BioGRID) [PMID 33961781]; NAGPA (IntAct/BioGRID) [PMID 28514442, 33961781]; NELL1 (IntAct/BioGRID) [PMID 28514442, 33961781]; NELL2 (IntAct/BioGRID) [PMID 28514442, 33961781]; PCBP3 (IntAct/BioGRID) [PMID 28514442, 33961781]; PICK1 (IntAct/BioGRID) [PMID 32296183]; PLCB3 (BioGRID) [PMID 33961781]; PLEKHA4 (BioGRID) [PMID 31091453]; PROZ (IntAct/BioGRID) [PMID 28514442]; PUS7 (BioGRID) [PMID 33961781]; RIN3 (IntAct/BioGRID) [PMID 32552912]; ROCK2 (BioGRID) [PMID 33961781]; SCFD2 (BioGRID) [PMID 33961781]; SORL1 (IntAct/BioGRID) [PMID 28514442, 33961781]; SYDE1 (IntAct/BioGRID) [PMID 28514442, 33961781]; TINAG (IntAct/BioGRID) [PMID 28514442, 33961781]; TRIP10 (BioGRID) [PMID 33961781]; VWC2 (BioGRID) [PMID 33961781]; VWC2L (BioGRID) [PMID 33961781]; ZC3H14 (BioGRID) [PMID 33961781]; ZKSCAN3 (IntAct/BioGRID) [PMID 28514442, 33961781]; ZKSCAN4 (IntAct/BioGRID) [PMID 28514442, 33961781]; ZRANB1 (BioGRID) [PMID 35944360].
TYW3 interacts with ZWINT (IntAct/BioGRID) [PMID 26496610].